Organism: Rattus norvegicus
Source: Gene Ontology annotations
Aspect: biological process
Further genes annotated only to more specific terms: 352
Evidence codes: IBA biological aspect of ancestor; IEA electronic annotation; ISO sequence orthology

Genes annotated directly (10):
- Ccl5 (C-C motif chemokine ligand 5): involved in, ISO
- Cd4 (Cd4 molecule): involved in, IEA; ISO
- Cgas (cyclic GMP-AMP synthase): acts upstream of or within, ISO
- Crtam: involved in, IEA; ISO
- Il20rb (interleukin 20 receptor subunit beta): acts upstream of or within, ISO
- Kat2a (lysine acetyltransferase 2A): involved in, ISO
- Lat: involved in, IBA; ISO
- Pag1 (phosphoprotein membrane anchor with glycosphingolipid microdomains 1): involved in, IEA; ISO
- Sit1 (signaling threshold regulating transmembrane adaptor 1): involved in, IEA; IBA; ISO
- Trex1 (three prime repair exonuclease 1): acts upstream of or within, ISO

Genes annotated directly: involved in, IEA (8):
ENSRNOG00000063827, ENSRNOG00000067562, Jak3, Skint1, Skint2, Spn, Spnl1, Spnl2

GO term: regulation of T cell activation
Any process that modulates the frequency, rate or extent of T cell activation.
Identifier: GO:0050863
Synonyms: regulation of T lymphocyte activation; regulation of T-cell activation; regulation of T-lymphocyte activation
Parent terms: is a regulation of lymphocyte activation
Regulates: regulates T cell activation
Child terms with annotated genes: regulation of T cell proliferation (194); regulation of T cell differentiation (173); regulation of alpha-beta T cell activation (120); regulation of gamma-delta T cell activation (13); negative regulation of T cell activation (147); positive regulation of T cell activation (228); regulation of T cell costimulation (6); regulation of memory T cell activation (3); regulation of T cell activation via T cell receptor contact with antigen bound to MHC molecule on antigen presenting cell (5)
